Set: 17313671-SuppTable1c
Species: Homo sapiens
Database: Harmonizome dataset GeneSigDB Published Gene Signatures
Study: PMID:17313671
Link: http://genesigdb.org/genesigdb/signaturedetail.jsp?signatureId=17313671-SuppTable1c
Set type: PubMedID
Association: gene-PubMedID associations by PubMedID of publication reporting gene signature
Measurement: association by data aggregation

Genes (18):
- FUT8 (fucosyltransferase 8)
- ITGB7 (integrin subunit beta 7)
- CD55 (CD55 molecule (Cromer blood group))
- RAB7A (RAB7A, member RAS oncogene family)
- IGF2BP3 (insulin like growth factor 2 mRNA binding protein 3)
- TGFBR2 (transforming growth factor beta receptor 2)
- RASSF5 (Ras association domain family member 5)
- S100A4 (S100 calcium binding protein A4)
- CXCR2 (C-X-C motif chemokine receptor 2)
- PIK3CA (phosphatidylinositol-4,5-bisphosphate 3-kinase catalytic subunit alpha)
- RING1 (ring finger protein 1)
- NME4 (NME/NM23 nucleoside diphosphate kinase 4)
- NME3 (NME/NM23 nucleoside diphosphate kinase 3)
- VEGFB (vascular endothelial growth factor B)
- SPI1 (Spi-1 proto-oncogene)
- LYN (LYN proto-oncogene, Src family tyrosine kinase)
- APEX1 (apurinic/apyrimidinic endodeoxyribonuclease 1)
- RASGRP2 (RAS guanyl releasing protein 2)
